Organism: Schizosaccharomyces pombe
Source: PomBase single-locus phenotype annotations

Genes whose perturbation gives this phenotype (6):
- dma1 (mitotic spindle checkpoint ubiquitin ligase Dma1): dma1-I194A (amino_acid_mutation, Not assayed or wild type, Other) PMID:36138017
- cdc2 (cyclin-dependent protein kinase Cdk1/Cdc2): cdc2-RL (fusion_or_chimera, Ectopic, Other) PMID:23222840
- cki3 (serine/threonine protein kinase (CK1 family) Cki3): cki3delta (deletion, microscopy) PMID:26525038
- plo1 (Polo kinase Plo1): plo1-RL-x (fusion_or_chimera, Ectopic, microscopy) PMID:23222840
- cdc42 (Rho family GTPase Cdc42): cdc42-mCherrySW-ritC (fusion_or_chimera, Not assayed or wild type, microscopy) PMID:25837586
- arf6 (ADP-ribosylation factor-like protein Arf6): arf6-L165N (amino_acid_mutation, Overexpression, microscopy) PMID:18060866

Phenotype: premature NETO
A cellular process phenotype observed in the vegetative growth phase of the life cycle in which the switch from the monopolar to bipolar mode of cell growth (new end take-off; NETO) begins earlier than normal.
Identifier: FYPO:0001017
Synonyms: advanced NETO; early NETO; premature cell growth mode switching, monopolar to bipolar; premature NETO during vegetative growth; premature new end take-off; premature switch from monopolar to bipolar cell growth
Parent terms: is a abnormal NETO
